Gene list: Netrin UNC5B signaling
Species: Homo sapiens
Database: Harmonizome dataset WikiPathways Pathways 2024
Link: https://www.wikipathways.org/pathways/WP4747.html
Set type: pathway
Association: protein-pathway associations from curated pathways
Measurement: association by literature curation

Genes (52):
- AGAP2 (ArfGAP with GTPase domain, ankyrin repeat and PH domain 2)
- AKT1 (AKT serine/threonine kinase 1)
- ALPL (alkaline phosphatase, biomineralization associated)
- ARHGEF12 (Rho guanine nucleotide exchange factor 12)
- CASP3 (caspase 3)
- CCL2 (C-C motif chemokine ligand 2)
- CCN2 (cellular communication network factor 2)
- CDH5 (cadherin 5)
- CIP2A (cellular inhibitor of PP2A)
- COL1A1 (collagen type I alpha 1 chain)
- DAPK1 (death associated protein kinase 1)
- DCSTAMP (dendrocyte expressed seven transmembrane protein)
- FYN (FYN proto-oncogene, Src family tyrosine kinase)
- ICAM1 (intercellular adhesion molecule 1)
- IL10 (interleukin 10)
- IL1A (interleukin 1 alpha)
- INPP5D (inositol polyphosphate-5-phosphatase D)
- ITGB4 (integrin subunit beta 4)
- JUN (Jun proto-oncogene, AP-1 transcription factor subunit)
- KDR (kinase insert domain receptor)
- MAP2K1 (mitogen-activated protein kinase kinase 1)
- MAP2K2 (mitogen-activated protein kinase kinase 2)
- MAPK1 (mitogen-activated protein kinase 1)
- MAPK14 (mitogen-activated protein kinase 14)
- MAPK3 (mitogen-activated protein kinase 3)
- MYF5 (myogenic factor 5)
- NEO1 (neogenin 1)
- NTN1 (netrin 1)
- NTN3 (netrin 3)
- NTN4 (netrin 4)
- PIK3CA (phosphatidylinositol-4,5-bisphosphate 3-kinase catalytic subunit alpha)
- PLEKHH1 (pleckstrin homology, MyTH4 and FERM domain containing H1)
- PPP1CA (protein phosphatase 1 catalytic subunit alpha)
- PPP2R1B (protein phosphatase 2 scaffold subunit Abeta)
- PRKCA (protein kinase C alpha)
- PTK2 (protein tyrosine kinase 2)
- PTK2B (protein tyrosine kinase 2 beta)
- PTPA (protein phosphatase 2 phosphatase activator)
- PTPN11 (protein tyrosine phosphatase non-receptor type 11)
- RAC1 (Rac family small GTPase 1)
- RAF1 (Raf-1 proto-oncogene, serine/threonine kinase)
- RGMA (repulsive guidance molecule BMP co-receptor a)
- RHOA (ras homolog family member A)
- RLF (RLF zinc finger)
- ROBO4 (roundabout guidance receptor 4)
- SELE (selectin E)
- SRC (SRC proto-oncogene, non-receptor tyrosine kinase)
- TNF (tumor necrosis factor)
- TP53 (tumor protein p53)
- UNC5B (unc-5 netrin receptor B)
- VCAM1 (vascular cell adhesion molecule 1)
- YAP1 (Yes1 associated transcriptional regulator)
